# MP_IMPAIRED_EMBRYONIC_ERYTHROPOIESIS

Organism: Mus musculus
Source: MSigDB 2026.2.Mm, Mammalian Phenotype Ontology

decrease or impairment in the development of primarily large, nucleated erythroblasts occurring in blood islands in the yolk sac

Members (17):
- Ddrgk1 (DDRGK domain containing 1)
- Cdx4 (caudal type homeobox 4)
- Gata1 (GATA binding protein 1)
- Zfpm1 (zinc finger protein, multitype 1)
- Elp1 (elongator complex protein 1)
- Pofut2 (protein O-fucosyltransferase 2)
- Rnh1 (ribonuclease/angiogenin inhibitor 1)
- Alas2 (aminolevulinic acid synthase 2, erythroid)
- Med24 (mediator complex subunit 24)
- Etv2 (ets variant 2)
- Myc (Myc proto-oncogene, bHLH transcription factor)
- Tfrc (transferrin receptor)
- Tmod3 (tropomodulin 3)
- Tal1 (T cell acute lymphocytic leukemia 1)
- Jak2 (Janus kinase 2)
- Ldb1 (LIM domain binding 1)
- Erg (ETS transcription factor)

Exact source: MP:0031750
